recessive
Homo sapiens, Harmonizome dataset GeneRIF Biological Term Annotations

Set type: biological term
Association: gene-biological term associations from literature-supported statements describing functions of genes
Measurement: association by literature curation

Genes (594):
ABCA4, ABCC8, ABCD1, ACAD9, ACADSB, ACE, ACTA2, ADA2, ADAM17, ADAM33, ADAM9, ADAMTS17, ADAMTSL4, ADIPOQ, AGK, AGPAT2, AGRN, AGT, AHRR, AIRE, AKR1B15, AKT1, ALG3, ALMS1, ALOX12B,
ALOX5, ALOXE3, ALS2, ANGPTL3, ANO10, ANO5, AP2B1, AP4E1, APOB, AQP2, ASPM, ATM, ATOH7, ATP13A2, ATP6V0A2, ATP6V0A4, ATP6V0C, ATP6V1B1, ATP7B, BBS1, BBS10, BBS2, BEST1, BHMT, BIN1,
BLM, BMP1, BMP4, BMPR2, BSCL2, BSND, CABP4, CACNA1A, CAPN10, CARD9, CASQ2, CASR, CBX4, CC2D1A, CCDC26, CCDC88C, CCT5, CDH23, CDHR1, CDK5RAP2, CDKN2A, CERKL, CERT1, CFAP418, CFAP53,
CHM, CHST3, CHUK, CIITA, CLCN1, CLCN7, CLDN16, CLN3, CLPP, CNBP, CNGA1, CNGB3, CNOT3, CNTN2, COA6, COASY, COL11A1, COL11A2, COL1A2, COL3A1, COL4A3, COL4A4, COL6A1, COL6A2, COL6A3,
COL7A1, COL9A1, COL9A2, COQ2, COX6A1, CPA6, CPAP, CPT1A, CRB1, CRB2, CRTAP, CRYAA, CRYAB, CRYBB1, CRYBB3, CSF2RB, CTSK, CWF19L1, CXCL12, CYB5R3, CYBA, CYBB, CYP11B1, CYP19A1, CYP1A1,
CYP1B1, CYP4A11, CYP7B1, DCHS1, DDHD2, DEL22Q11.2, DES, DFNB40, DFNB55, DGKE, DHCR7, DHDDS, DMP1, DNAJB2, DNAJC3, DNAJC6, DNASE1L3, DOCK8, DOK7, DOLK, DSC2, DSG4, DSP, DST, DUOX2,
DYM, DYSF, DYT17, EARS2, ECEL1, EDA, EDAR, EDN1, EFEMP2, EGR2, ELN, ELOVL4, EMD, EMP2, ENAM, ENPP1, EPG5, EPHA2, EPHX1, ERBB3, ERCC1, ERCC2, ERCC4, ERCC5, ERLIN2,
ESPN, ESR1, ETFDH, EYS, FAM161A, FAM20A, FAT4, FBLN5, FBN1, FBXO31, FBXO7, FCGR2A, FCRL3, FECH, FGD4, FGF23, FGF3, FGF8, FGFR3, FKBP10, FLG, FLT4, FOXE3, FOXL2, FRAS1,
FREM1, FREM2, FRMD7, FTCD, FUT2, FXN, G6PC3, G6PD, GALK1, GATAD1, GBA1, GBA2, GCDH, GCH1, GCK, GCNT2, GDAP1, GFER, GHR, GHRH, GIPC3, GJA1, GJA8, GJB2, GJB3,
GJB6, GJC2, GLA, GLIS2, GLRA1, GNAT1, GNE, GNRH1, GNRHR, GPC6, GPSM2, GREM1, GRID2, GRIK2, GRIP1, GUCY2D, HADH, HAX1, HCN2, HESX1, HFE, HGF, HINT1, HMGB1, HOMEZ,
HPSE2, HR, HSD3B7, HSF4, HSPB1, HTR2A, HTR2C, HTRA1, IBD5, IFNG, IFNGR1, IFNGR2, IFNL3, IFT140, IGFBP3, IHH, IL10, IL12RB1, IL13, IL1RN, IL4, IL6, IL6R, IMPG1, INS,
IRF1, ITGA6, ITGA8, ITGB6, JAK3, KCNJ1, KCNJ10, KCNJ11, KCNV2, KERA, KIF1A, KIF21A, KISS1R, KLK4, KRT10, KRT14, KRT74, L1CAM, LAMA2, LAMB2, LAMC3, LBR, LDLR, LDLRAP1, LHFPL5,
LHX3, LIM2, LIPA, LIPH, LIPN, LMNA, LOXHD1, LPAR6, LRP5, LRRK2, LRSAM1, LTA4H, LTBP4, LYRM4, MARS2, MARVELD2, MAT1A, MDH1, MED23, MEFV, MEGF10, MERTK, METTL23, MFN2, MFRP,
MFSD8, MKKS, MMP3, MRE11, MSX1, MT-ATP6, MTCH1, MTFMT, MTHFD1L, MTHFR, MTM1, MTOR, MTR, MTRFR, MUTYH, MYBPC1, MYH11, MYH2, MYL2, MYO15A, MYO1E, MYOT, NADK2, NCF1, NCF2,
NDE1, NDUFB3, NEFL, NEIL1, NEUROG1, NIPAL4, NMNAT1, NOP10, NOS3, NPAS2, NPHP4, NPHS2, NPPA, NR2E3, NR3C2, NR4A2, NRL, NRXN1, NTRK1, OCA2, ODAD1, ODAPH, OFD1, OGDH, OGG1,
OPA3, OSTM1, OTOA, OTOF, P3H1, PAPSS2, PARK7, PARL, PAX6, PCDH15, PDC, PDE6B, PDE6C, PDX1, PGM3, PI4K2A, PIGT, PINK1, PJVK, PKD1, PKHD1, PLA2G6, PLA2G7, PLAU, PLCB4,
PLCD1, PLCE1, PLEC, PLEKHG5, PLOD1, PLP1, PMS2, PNPLA1, PNPLA3, PNPLA6, POLG, POLR3A, POLR3B, PON1, POU1F1, PPARG, PRKCSH, PRKN, PROK2, PROKR2, PROM1, PRPF31, PRSS12, PRX, PSCA,
PSMA6, PSMD9, PTF1A, PYCR1, PYGM, RAB33B, RAPSN, RARB, RAX, RBP3, RDH12, REN, RET, RGR, RGS9, RGS9BP, RHD, RHO, RIMS1, RIPK4, RNASET2, RNLS, ROBO3, ROR2, RP1,
RPE65, RPGRIP1, RSPO1, RSPO4, RTN4, RUBCN, RYR1, SAA1, SACS, SAG, SCN1B, SCN9A, SCNN1A, SCNN1B, SCNN1G, SCO2, SDHA, SELENON, SERPING1, SETX, SGCA, SH3TC2, SHROOM3, SIGMAR1, SLC12A1,
SLC12A3, SLC19A2, SLC1A1, SLC25A4, SLC26A4, SLC29A3, SLC2A1, SLC2A10, SLC30A10, SLC35A1, SLC38A8, SLC39A4, SLC45A2, SLC4A1, SLC4A11, SLC4A4, SLC5A5, SLC6A19, SLC6A4, SLCO1B3, SMAD5, SMARCAL1, SMN1, SOD1, SOX18,
SPG11, SPG21, SPG34, SPG7, ST14, STAT1, STAT4, STIL, STK4, STS, STUB1, SULT1A1, SYNE1, SYNJ1, TACSTD2, TAF1, TBC1D24, TCF7L2, TCIRG1, TDP1, TECR, TECTA, TENM3, TENT5A, TGFB1,
TGM1, TGM2, TH, TICAM1, TIRAP, TK2, TLR4, TMC1, TMCO1, TMEM126A, TMEM38B, TMIE, TMPRSS3, TNF, TNFRSF11A, TNFRSF1B, TNFSF11, TNK2, TNNI3, TOR1AIP1, TP53, TPH1, TPO, TPP2, TRAC,
TRDN, TREH, TRIOBP, TRPM1, TSPAN12, TTLL5, TULP1, TUSC3, TWIST2, TWNK, TYMP, TYR, TYROBP, TYRP1, UCHL1, UCP1, UGT1A1, UNC93B1, UQCC2, UQCR10, USH1C, USH2A, VDR, VEGFA, VLDLR,
VPS13A, VPS37A, VSX2, VWF, WASHC4, WDR19, WDR62, WNK1, WNT1, WNT10A, WNT10B, WRN, WWOX, XRCC1, XYLT1, ZFYVE26, ZMPSTE24, ZNF141, ZP1
